Organism: Homo sapiens
Source: Harmonizome dataset GO Biological Process Annotations
Set type: biological process
Association: gene-biological process associations from curated gene annotations
Measurement: association by literature curation

Genes (9):
IL10, RSPO3, SOCS3, ADM, FGFR2, GRB2, FZD5, GCM1, SPINT1

Gene list: branching involved in labyrinthine layer morphogenesis
The process in which the branches of the fetal placental villi are generated and organized. The villous part of the placenta is called the labyrinth layer. (Gene Ontology, GO_0060670)
Link: http://amigo.geneontology.org/amigo/term/GO:0060670
